# X-linked chronic granulomatous disease

Organism: Drosophila melanogaster
Source: Alliance of Genome Resources disease annotations
Evidence codes: IEA electronic annotation

A chronic granulomatous disease characterized by X-linked inheritance that has material basis in mutation in the CYBB gene on chromosome Xp21.1-p11.4.

Associated genes (1):
- Nox (NADPH oxidase): implicated via orthology, IEA based on Cybb (Mmu)

Identifier: DOID:0070195
Synonyms: CDGX; CGDX; X-linked chronic granulomatous disease, cytochrome B-negative
Parent terms: is a X-linked recessive disease; is a chronic granulomatous disease
